Organism: Homo sapiens
Source: Enrichr library DisGeNET
Set type: genes associated with a disease
Resource: https://www.disgenet.org

Genes (14):
- ALX4 (ALX homeobox 4)
- CDH1 (cadherin 1)
- CTNND1 (catenin delta 1)
- DHODH (dihydroorotate dehydrogenase (quinone))
- EDA (ectodysplasin A)
- EDARADD (EDAR associated via death domain)
- EVC (EvC ciliary complex subunit 1)
- EVC2 (EvC ciliary complex subunit 2)
- FGF3 (fibroblast growth factor 3)
- MSX1 (msh homeobox 1)
- NECTIN4 (nectin cell adhesion molecule 4)
- NFKBIA (NFKB inhibitor alpha)
- SATB2 (SATB homeobox 2)
- TP63 (tumor protein p63)

Set: Peg-shaped teeth
